Organism: Mus musculus
Source: MSigDB 2026.2.Mm, GO biological process

Members (290):
1700009N14Rik, Abca12, Abca2, Actn2, Adipoq, Agtr2, Akap1, Akap5, Akap8l, Akt1, Aldh7a1, Alkbh5, Angpt1, Anp32b, Anxa2, Apod, Arf1, Arfip1, Arhgap1, Arhgap44, Arhgap8, Arv1, Asph, Atp13a2, Atp2a1,
Atp9a, B3gat3, Bag3, Bard1, Bmp4, Borcs5, Brca1, Cabp1, Caly, Camk1, Camk4, Cd36, Cdc42, Cdh1, Cdk1, Cdk5, Cdkn2a, Cep131, Cep290, Chchd4, Chmp3, Chp1, Chp2, Chrm1, Cnih2,
Commd1, Cpsf6, Cryaa, Cryab, Csprs, Ctdspl2, Cwh43, Dab2, Dbn1, Dctn1, Ddx39a, Dennd10, Dhx9, Dmap1, Dnajc13, Dync1h1, Dynlt2b, Ect2, Efcab7, Ehd1, Ehd2, Ei24, Eipr1, Emd, Ep300,
Epm2a, Ergic3, Ezr, Fam170a, Fam76b, Fermt1, Fez1, Flna, Frat1, Frat2, Gas1, Gas6, Gbp4, Gli3, Gm49336, Gper1, Gripap1, Grk2, Gsk3b, Hap1, Hcls1, Hdac3, Hhex, Hm629797, Hnf4a,
Hrc, Hsp90aa1, Hsp90ab1, Hyal2, Ice1, Ier3, Ifi27, Ifng, Il6, Inpp4b, Inpp5f, Insig1, Ipo5, Iws1, Jak2, Jup, Khdrbs1, Kif20b, Kif3a, Kif5b, Lamp1, Lcp1, Ldlrap1, Lep, Lrrk2,
Map1b, Map2, Map2k1, Map2k2, Mapk1, Mapk14, Mapk3, Mapk8, Mapt, Mavs, Mdfic, Mdm2, Mecp2, Mlc1, Mllt6, Mrln, Msn, Mtmr2, Mtmr4, Mylk2, Ncbp2, Ndel1, Ndrg4, Nedd4, Nefh,
Nf1, Nf2, Nfkbia, Nolc1, Nrde2, Nsun2, Numa1, Nup153, Nup214, Nup54, Nup62, Nus1, Nutf2, Oaz1, Oaz2, Oaz3, Park7, Pcm1, Pcnt, Pcsk9, Pdcd10, Peg12, Pgap1, Pik3r1, Pik3r2,
Pkia, Pkig, Pla2g3, Pla2g4e, Plk3, Pln, Popdc1, Ppm1a, Ppp1cc, Ppp1r12a, Prkaca, Prkcd, Prkcq, Prkd1, Prpf4b, Prr5l, Psen1, Ptgs2, Ptpn1, Ptpn11, Ptpn14, Ptpn22, Ptpn23, Ptpn5, Rab11a,
Rab11b, Rab11fip3, Rab21, Rab23, Rab29, Ran, Ranbp2, Rangap1, Rapgef3, Rasl2-9, Rbm10, Rbm22, Rbm4, Rdx, Reep1, Reep2, Reep6, Rint1, Riok2, Ripor1, Rnf139, Rufy3, Rufy4, Sar1a, Scfd1,
Scp2, Sec24b, Septin8, Setd2, Sfn, Sh3glb1, Sh3tc2, Shh, Shisa5, Sirt6, Sirt7, Smo, Snx12, Snx3, Sorl1, Sp100, Spag5, Src, Stk11, Strit1, Stx11, Stx18, Sumo1, Tardbp, Tbc1d20,
Tek, Tenm1, Tgfb1, Tgs1, Thoc2, Thoc5, Tmed2, Tmem53, Tmem97, Tnfrsf1a, Tnnc1, Tnnt2, Tpr, Trim28, Trim46, Trim58, Ttc21b, Txn1, Uaca, Ubr5, Ufm1, Uhmk1, Use1, Usp7, Vamp2,
Vps11, Vps35, Wipf1, Wnk1, Xbp1, Xpo1, Xpo4, Yipf5, Ywhab, Ywhae, Zc3h12a, Zdhhc2, Zfand1, Zic1, Zpr1

Set: GOBP_REGULATION_OF_INTRACELLULAR_TRANSPORT
regulation of intracellular transport
Exact source: GO:0032386
